Organism: Homo sapiens
Source: Enrichr library Rummagene transcription factors
Set type: gene sets mined from supplementary tables of open-access papers
Resource: https://rummagene.com/

Genes (13):
NFATC2 FLI1 IRF7 SNAI1 PRDM1 SREBF1 PPARG RARA MAFB SNAI3 STAT1 KLF4 LMO2

Gene set: PMC2810662-gb-2009-10-11-r121-S6.XLSX-Sheet2-JUN JUN
Study: PMC2810662
